Organism: Caenorhabditis elegans
Source: Gene Ontology annotations
Aspect: biological process
Further genes annotated only to more specific terms: 302
Evidence codes: IBA biological aspect of ancestor; IDA direct assay; IEA electronic annotation; IGI genetic interaction; IMP mutant phenotype; ISS sequence or structural similarity; NAS non-traceable author statement

Genes annotated directly (70):
- met-2 (Histone-lysine N-methyltransferase met-2): involved in, IMP (has input unc-4; occurs in VC neuron) PMID:24348272; IBA
- mix-1 (Mitotic chromosome and X-chromosome-associated protein mix-1): involved in, NAS PMID:19119011
- daf-2 (Insulin-like receptor subunit beta;Protein kinase domain-containing protein;receptor protein-tyrosine kinase): involved in, IMP (has input lys-7) PMID:17526726; IMP (has input sod-3; has input sip-1; has input mtl-1; has input lys-7) PMID:21531333
- skr-1 (Skp1-related protein): involved in, IGI with skr-2 (has input wdr-23; occurs in hypodermal cell) PMID:27776126
- capg-1 (Condensin complex subunit capg-1): involved in, NAS PMID:19119011
- cog-1 (Homeobox domain-containing protein): involved in, IMP (has input lim-6; results in specification of ASER; part of neuron development involved in amphid sensory organ development) PMID:16099833
- atx-2 (Ataxin-2 homolog;Sm domain-containing protein): involved in, IMP (has input gld-1) PMID:15342467
- mab-23 (DM domain-containing protein mab-23): involved in, IMP PMID:22069471
- sca-1 (Calcium-transporting ATPase): involved in, IMP (has input irg-1) PMID:25274306
- pqe-1 (Putative RNA exonuclease pqe-1): involved in, IEA
- ftt-2 (14-3-3 domain-containing protein;14-3-3-like protein 2): involved in, NAS PMID:17098225
- eef-2 (Elongation factor 2): involved in, IMP (has input irg-1) PMID:25274306
- skr-2 (Skp1-related protein): involved in, IGI with skr-1 (has input wdr-23; occurs in hypodermal cell) PMID:27776126
- sam-10 (Single-stranded DNA-binding protein homolog sam-10): involved in, IMP (has input prk-2) PMID:21115607
- emb-30 (Abnormal embryogenesis protein 30): involved in, IMP (has input ify-1; happens during meiosis I) PMID:12498686
- dpy-26 (Condensin complex subunit dpy-26): involved in, NAS PMID:19119011
- daf-16 (Forkhead box protein O): involved in, NAS PMID:16777605; NAS PMID:17098225
- gpa-3 (Guanine nucleotide-binding protein alpha-3 subunit): involved in, IGI with daf-16 (has input ins-7; has input daf-28) PMID:19489741; IMP (has input daf-7; happens during cellular response to cGMP; has input ins-7; has input daf-28) PMID:19489741
- sea-2 (Signal element on autosome protein 2): involved in, IMP PMID:21471153
- his-24 (Histone 24): involved in, IMP (has input maoc-1; has input hsp-90) PMID:22083954
- hpl-2 (Chromobox protein homolog hpl-2): involved in, IMP (has input lin-3; has input lin-39) PMID:19064713; IMP (has input maoc-1; has input hsp-90) PMID:22083954
- sma-9 (Transcription factor sma-9): involved in, IMP PMID:25407930; IMP (has input unc-130) PMID:29155044
- sdc-1 (C2H2-type domain-containing protein;Zinc finger protein sdc-1): involved in, NAS PMID:11937488
- dpy-28 (Condensin complex subunit 1): involved in, NAS PMID:19119011
- tor-2 (Torsin): involved in, IDA PMID:15829632
- spg-7 (AFG3-like protein spg-7): involved in, IMP (has input abf-2; happens during mitochondrial unfolded protein response; has input lys-2; happens during mitochondrial unfolded protein response; has input lys-2) PMID:25274306
- mes-6 (Polycomb protein mes-6): involved in, IDA PMID:15380065
- rnt-1 (Runt-related transcription factor rnt-1): involved in, IGI with bro-1 (has input pop-1; occurs in seam cell) PMID:31740621
- par-5 (14-3-3 domain-containing protein;14-3-3-like protein 1): involved in, NAS PMID:16777605
- hsf-1 (Heat shock transcription factor hsf-1): involved in, IMP (has input mir-228; happens during response to heat; has input mir-48; happens during response to heat; has input mir-1820) PMID:28837599
- fsn-1 (F-box/SPRY domain-containing protein 1): involved in, IMP (occurs in germ cell; has input egl-1) PMID:18340346
- sftb-1 (Splicing factor 3B subunit 1 domain-containing protein): involved in, IMP (has input irg-1) PMID:25274306
- mxl-2 (Max-like protein homolog 2): acts upstream of or within, IGI with glp-1 (has input lars-1) PMID:27001890
- lin-28 (Protein lin-28): involved in, IMP (has input lin-29) PMID:32223899; IEA
- skpo-1 (Peroxidase skpo-1): involved in, IMP (has input clec-60) PMID:24621828
- Y56A3A.33 (Exonuclease domain-containing protein): involved in, IEA
- C05C8.5 (Exonuclease domain-containing protein): involved in, IEA
- T25B9.9 (6-phosphogluconate dehydrogenase, decarboxylating): involved in, IMP (has input irg-1) PMID:25274306
- sys-1 (Beta-catenin homolog sys-1): involved in, IMP (has input tbx-35; occurs in E lineage cell; has input ref-2; has input irx-1) PMID:35660370
- laf-1 (ATP-dependent RNA helicase laf-1): involved in, IMP (has input tra-2) PMID:19361491; IBA
- tir-1 (ADP-ribosyl cyclase/cyclic ADP-ribose hydrolase;NAD(+) hydrolase tir-1;Sterile alpha and TIR motif-containing protein 1): involved in, IMP (has input F55G11.7) PMID:17526726
- ceh-23 (Homeobox protein ceh-23): involved in, IGI with isp-1 PMID:28560849
- mes-2 (Histone-lysine N-methyltransferase mes-2): involved in, IDA PMID:15380065
- fox-1 (Sex determination protein fox-1): involved in, IMP PMID:9217163
- efl-3 (Transcription factor efl-3): involved in, IMP PMID:21596899
- ned-8 (Ubiquitin-like protein NEDD8): involved in, IMP (occurs in germ cell; has input egl-1; has input ced-13) PMID:18340346
- efl-1 (E2F/DP family winged-helix DNA-binding domain-containing protein): involved in, IMP (has input fkh-6; part of gonad development; occurs in gonad) PMID:16198291
- lin-22 (Helix-loop-helix protein lin-22): involved in, IMP PMID:9247331
- rad-54.L2 (Helicase ARIP4;Helicase ATP-binding domain-containing protein): involved in, ISS PMID:25567989
- zfh-2 (Zinc Finger and Homeobox;Zinc finger homeobox protein 4;Zinc finger protein): involved in, IMP (has input mtl-1) PMID:41381452
- gpb-2 (Guanine nucleotide-binding protein subunit beta-2): involved in, IMP (happens during defense response to bacterium) PMID:27525822
- sdc-3 (Zinc finger protein sdc-3): involved in, NAS PMID:11937488
- nipi-3 (Protein nipi-3): involved in, IMP (has input cebp-1) PMID:27927209; IMP (has input cebp-1) PMID:34407394
- daf-7 (Dauer larva development regulatory growth factor daf-7): involved in, IMP (happens during cellular response to cGMP; has input ins-7) PMID:19489741
- rpt-2 (putative 26S proteasome regulatory subunit 4): involved in, IMP (has input mei-1) PMID:22621901
- pop-1 (Protein pop-1): involved in, IMP (has input tbx-35; occurs in E lineage cell; has input ceh-51; occurs in E lineage cell) PMID:35660370
- lin-41 (Protein lin-41): involved in, IMP (has input lin-29; has input mab-10) PMID:32223899
- sdc-2 (Sex determination and dosage compensation protein sdc-2): involved in, NAS PMID:11937488
- gld-1 (Female germline-specific tumor suppressor gld-1): involved in, IMP (has input mex-3) PMID:15342467
- hpl-1 (Chromobox protein homolog hpl-1): involved in, IMP (has input maoc-1; has input hsp-90) PMID:22083954
- mes-3 (Polycomb protein mes-3): involved in, IDA PMID:15380065
- cmd-1 (Calmodulin;EF-hand domain-containing protein): involved in, IMP (has input cmd-1) PMID:34499028
- clec-38 (C-type lectin domain-containing protein 38): involved in, IMP (causally upstream of negative regulation of motor neuron axon guidance) PMID:18434533
- lim-6 (LIM/homeobox protein lim-6): involved in, IMP (has input gcy-5; has input gcy-22; results in development of ASEL) PMID:16099833
- lin-66 (GATA-type domain-containing protein): involved in, IMP PMID:17139256; IBA
- cec-3 (Chromo domain-containing protein cec-3): involved in, IMP (has input unc-4; occurs in VC neuron) PMID:24348272
- kgb-1 (GLH-binding kinase 1): involved in, IMP (happens during mitochondrial unfolded protein response; has input hsp-60) PMID:25274306
- atp-2 (ATP synthase subunit beta, mitochondrial): involved in, IMP (has input hsp-60; has input irg-1) PMID:25274306
- dmd-3 (Doublesex- and mab-3-related transcription factor dmd-3): involved in, IMP PMID:22069471
- dpy-27 (Chromosome condensation protein dpy-27): involved in, NAS PMID:19119011

Genes annotated directly: involved in, IBA (5):
- vbh-1 (RNA helicase)
- C04B4.2 (EF-hand domain-containing protein)
- C04B4.1 (DUF4708 domain-containing protein)
- mut-14 (RNA helicase)
- C04B4.4 (Anaphase-promoting complex subunit 1)

Complexes and other annotated entities (5):
- Condensin I-like dosage compensation complex: involved in, NAS PMID:19119011
- daf-16-ftt-2 complex: involved in, NAS PMID:17098225
- daf-16-par-5 complex: involved in, NAS PMID:16777605
- Polycomb Repressive Complex 2: involved in, IDA PMID:15380065
- SDC complex: involved in, NAS PMID:11937488

GO term: negative regulation of gene expression
Any process that decreases the frequency, rate or extent of gene expression. Gene expression is the process in which a gene's coding sequence is converted into a mature gene product (protein or RNA).
Identifier: GO:0010629
Parent terms: is a regulation of gene expression; is a negative regulation of macromolecule biosynthetic process
Regulates: negatively regulates gene expression
Child terms with annotated genes: negative regulation of cytokine production (1); negative regulation of production of molecular mediator of immune response (2); mRNA catabolic process (105); transposable element silencing (1); post-transcriptional gene silencing (74); negative regulation of translation (53); regulatory ncRNA-mediated gene silencing (107); negative regulation of RNA splicing (1); negative regulation of gene expression, epigenetic (79); mRNA destabilization (55); negative regulation of miRNA processing (1)
